# Autism

Organism: Homo sapiens
Source: PanelApp Australia gene panels (green: diagnostic grade; amber: borderline; red: low evidence)

This panel was developed and is maintained by VCGS.

Genes on the panel (170):
- ADNP: green, (monoallelic; Helsmoortel-van der Aa syndrome MIM#615873; MONDO:0014379) PMID:24531329 PMID:25057125
- ADSL: green, (unknown)
- AHDC1: green, (unknown)
- AHI1 (Abelson helper integration site 1): green, (unknown)
- ALDH5A1: green, (unknown)
- ALG6: green, (biallelic; Congenital disorder of glycosylation, type Ic (MIM#603147)) PMID:10914684 PMID:27498540
- ANK2 (ankyrin 2): green, (monoallelic; Complex neurodevelopmental disorder, MONDO:0100038) PMID:22542183 PMID:25363768
- ANKRD11 (ankyrin repeat domain 11): green, (unknown)
- ARID1B (AT-rich interaction domain 1B): green, (unknown)
- ARX (aristaless related homeobox): green, (unknown)
- ASH1L: green, (unknown)
- ASXL3: green, (monoallelic; Bainbridge-Ropers syndrome (OMIM # 615485)) PMID:28100473 PMID:27901041
- BAZ2B: amber, (monoallelic; Neurodevelopmental disorder, MONDO:0700092, BAZ2B-related) PMID:31999386 PMID:28135719
- BCKDK: green, (unknown)
- BCL11A: green, (unknown)
- BICRA (BRD4 interacting chromatin remodeling complex associated protein): green, (monoallelic; Coffin-Siris syndrome-12, MIM#619325; Developmental delay, intellectual disability, autism spectrum disorder,behavioral abnormalities, dysmorphic features) PMID:33232675
- BRAF: green, (unknown)
- C12orf57: green, (unknown)
- CACNA1C: green, (unknown)
- CACNA1H: red, (monoallelic; Autism spectrum disorder) PMID:16754686 PMID:32571372
- CACNA2D3: red, (unknown) PMID:31275518 PMID:22542183
- CDKL5: green, (unknown)
- CHD2: green, (unknown)
- CHD7: green, (unknown)
- CHD8: green, (unknown)
- CHKB: green, (unknown)
- CLCN4: green, (x-linked; Raynaud-Claes syndrome, MIM#	300114; autism)
- CNKSR2: green, (unknown)
- CNOT3: green, (monoallelic; Intellectual developmental disorder with speech delay, autism, and dysmorphic facies, MIM# 618672) PMID:31201375
- CNTN4: red, (monoallelic; complex neurodevelopmental disorder, MONDO:0100038) PMID:15106122 PMID:18349135
- CNTNAP2: green, (biallelic; Cortical dysplasia-focal epilepsy syndrome, MIM# 610042)
- CSDE1: green, (monoallelic; Neurodevelopmental disorder, MONDO:0700092, CSDE1-related) PMID:31579823
- CTNND2: green, (monoallelic; Intellectual disability; Autism) PMID:25839933 PMID:29127138
- CUL3: green, (monoallelic; Neurodevelopmental disorder with or without autism or seizures	619239) PMID:22495309 PMID:22914163
- DDX3X: green, (unknown)
- DDX53: green, (x-linked; autism spectrum disorder MONDO:0005258)
- DEAF1: green, (both monoallelic and biallelic; Neurodevelopmental disorder with hypotonia, impaired expressive language, and with or without seizures 617171; Vulto-van Silfout-de Vries syndrome 615828)
- DHCR7: green, (unknown)
- DMD: green, (unknown)
- DSCAM: amber, (monoallelic; Autism) PMID:28191889
- DYRK1A: green, (monoallelic; Mental retardation, autosomal dominant 7, MIM# 614104; MONDO:0013578) PMID:25707398 PMID:21294719
- EHMT1: green, (unknown)
- ELAVL2 (ELAV like RNA binding protein 2): green, (monoallelic; Neurodevelopmental disorder, MONDO:0700092, ELAVL2-related) PMID:42556336
- ELFN1: green, (biallelic; Dursun-Ozgul neurodevelopmental syndrome, MIM# 621344)
- EP300: green, (unknown)
- FIBCD1: amber, (biallelic; neurodevelopmental disorder MONDO:0700092, FIBCD1-related) PMID:35916241
- FMR1: green, (unknown)
- FOXP1: green, (monoallelic; Mental retardation with language impairment and with or without autistic features, MIM# 613670) PMID:26633542 PMID:28741757
- GATM: green, (unknown)
- GIGYF2: green, (monoallelic; Neurodevelopmental disorder, MONDO:0700092, GIGYF2-related) PMID:42297935
- GRIN2B: green, (monoallelic; GRIN2B-related complex neurodevelopmental disorder MONDO:0700350; Developmental and epileptic encephalopathy 27 MIM#616139) PMID:28377535
- GRIP1: green, (unknown)
- GSK3B: green, (monoallelic; Neurodevelopmental disorder, MONDO:0700092, GSK3B-related) PMID:39472663
- HCN1: green, (unknown)
- HDAC4: red, (monoallelic; Brachydactyly mental retardation syndrome; Brachydactyly without intellectual disability) PMID:24715439 PMID:20691407
- HEPACAM (hepatic and glial cell adhesion molecule): green, (unknown)
- HERC2: green, (biallelic; Mental retardation, autosomal recessive 38 (MIM 615516)) PMID:23065719 PMID:23243086
- HOXA1: green, (unknown)
- ILF2: red, (unknown; Autism) PMID:26402605
- INTS6: green, (monoallelic; Intellectual developmental disorder, autosomal dominant 78, MIM# 621627) PMID:40966122
- IQSEC2: green, (x-linked; Intellectual developmental disorder, X-linked 1, MIM# 309530; Neurodevelopmental disorder, X-linked, with poor or absent speech and behavioral abnormalities, MI) PMID:31415821 PMID:20473311
- KAT6A: green, (unknown)
- KATNAL2: amber, (monoallelic; Autism) PMID:22495311 PMID:21572417
- KDM5B: green, (both monoallelic and biallelic; Neurodevelopmental disorder (MONDO#0700092), KDM5B-related, autosomal dominant; Intellectual developmental disorder, autosomal recessive 65 (MIM#618109)) PMID:29276005 PMID:30217758
- KMT2A: green, (unknown)
- KMT2C: green, (unknown)
- KMT5B: green, (monoallelic; Intellectual developmental disorder, autosomal dominant 51	MIM# 617788) PMID:25363768 PMID:28191889
- LARP1: green, (monoallelic; Neurodevelopmental disorder; MONDO:0700092) PMID:39182167
- MADD: green, (unknown)
- MAGEL2: green, (unknown)
- MARK2: green, (monoallelic; Intellectual developmental disorder, autosomal dominant 76, MIM# 621285)
- MBD5: green, (monoallelic; Mental retardation, autosomal dominant 1, MIM# 156200; MONDO:0007974) PMID:18812405 PMID:21981781
- MBOAT7: green, (unknown)
- MECP2: green, (unknown)
- MED13L: green, (unknown)
- MEF2C: green, (unknown)
- MELK: red, (monoallelic; Neurodevelopmental disorder, MONDO:0700092, MELK-related) PMID:41973119
- MET: red, (both monoallelic and biallelic; complex neurodevelopmental disorder, MONDO:0100038)
- MYT1L (myelin transcription factor 1 like): green, (monoallelic; Mental retardation, autosomal dominant 39, MIM#	616521)
- NAA15: green, (unknown)
- NACC1: green, (unknown)
- NCKAP1: green, (monoallelic; Neurodevelopmental disorder (MONDO#0700092) , NCKAP1-related) PMID:33157009
- NCOR1: green, (both monoallelic and biallelic; complex neurodevelopmental disorder, MONDO:0100038) PMID:32034166 PMID:31849593
- NF1: green, (unknown)
- NFIX: green, (unknown)
- NIPBL: green, (unknown)
- NLGN2: amber, (monoallelic; Neurodevelopmental disorder, MONDO:0700092, NLGN2-related) PMID:37506563 PMID:32405903
- NLGN3: green, (x-linked; X-linked complex neurodevelopmental disorder MONDO:0100148; {Autism susceptibility, X-linked 1} - MIM#300425) PMID:28584888 PMID:12669065
- NLGN4X (neuroligin 4 X-linked): green, (x-linked; Intellectual developmental disorder, X-linked - MIM#300495)
- NR2F1: green, (monoallelic; Bosch-Boonstra-Schaaf optic atrophy syndrome, MIM# 615722) PMID:32275123
- NRXN1: green, (both monoallelic and biallelic (but biallelic mutations cause a more severe disease form); Pitt-Hopkins-like syndrome 2 - MIM#614325; Complex neurodevelopmental disorder, MONDO:0100038, NRXN1-related) PMID:25486015 PMID:19896112
- NSD1: green, (unknown)
- NTNG1: red, (unknown)
- OCRL: green, (unknown)
- PACS1: green, (monoallelic; Schuurs-Hoeijmakers syndrome (MIM# 615009)) PMID:26842493 PMID:23159249
- PAX6: green, (unknown)
- PCCA (propionyl-CoA carboxylase subunit alpha): green, (unknown)
- PCCB: green, (unknown)
- PCDH19: green, (unknown)
- PIK3R2: green, (unknown)
- POGZ: green, (unknown)
- PPP2R5D: red, (unknown)
- PREX1: red, (monoallelic; Neurodevelopmental disorder (MONDO:0700092), PREX1-related) PMID:42399407 PMID:26621702
- PRODH: amber, (biallelic; hyperprolinemia type 1 - MONDO:0009400)
- PTCHD1: green, (unknown)
- PTEN: green, (unknown)
- PTPN11: green, (unknown)
- RAI1: green, (unknown)
- RALGAPB: green, (monoallelic; Neurodevelopmental disorders, autism)
- RANBP17: red, (unknown)
- RELN: red, (both monoallelic and biallelic; Lissencephaly 2 (Norman-Roberts type), MIM# 257320; ASD) PMID:28419454 PMID:29969175
- RERE: green, (monoallelic; Neurodevelopmental disorder with or without anomalies of the brain, eye, or heart, MIM# 616975) PMID:27087320 PMID:23451234
- RIMS1: green, (monoallelic; Autism) PMID:25284784 PMID:25961944
- RIMS2: green, (biallelic; nystagmus; retinal dysfunction) PMID:32470375
- RNF135 (ring finger protein 135): red, (unknown)
- RPS6KA3: green, (unknown)
- SATB2: green, (unknown)
- SCN1A (sodium voltage-gated channel alpha subunit 1): green, (unknown)
- SCN2A (sodium voltage-gated channel alpha subunit 2): green, (unknown)
- SCN9A: green, (unknown)
- SETD1B: green, (unknown)
- SETD5: green, (monoallelic; Intellectual disability, autosomal dominant 23 (MIM # 615761)) PMID:29484850
- SGSH: green, (unknown)
- SHANK1: green, (monoallelic; Neurodevelopmental disorder, MONDO:0700092, SHANK1-related) PMID:25188300 PMID:22503632
- SHANK2: green, (monoallelic; {Autism susceptibility 17}, MIM#613436; Autism spectrum disorder with or without intellectual disability) PMID:30072871 PMID:30911184
- SHANK3: green, (monoallelic; Phelan-McDermid syndrome, MIM# 606232; MONDO:0011652) PMID:30842224 PMID:16284256
- SIN3A: green, (unknown)
- SLC4A10: green, (biallelic; Neurodevelopmental disorder with hypotonia and characteristic brain abnormalities, MIM# 620746)
- SLC6A1: green, (monoallelic; Myoclonic-atonic epilepsy, MIM#616421) PMID:29315614
- SLC9A6: green, (unknown)
- SLC9A9: red, (monoallelic; {?Autism susceptibility 16}, MIM# 613410) PMID:18621663 PMID:31134136
- SMARCA2: green, (unknown)
- SNX14 (sorting nexin 14): green, (unknown)
- SOX5: green, (monoallelic; Lamb-Shaffer syndrome, MIM#616803) PMID:31578471
- SPAST: green, (unknown)
- SPEN: green, (monoallelic; Radio-Tartaglia syndrome MIM#619312)
- STAG1: green, (unknown)
- STXBP1: green, (unknown)
- SYNE1: red, (unknown)
- SYNGAP1: green, (unknown)
- SYTL4 (synaptotagmin like 4): amber, (x-linked; Neurodevelopmental disorder, MONDO:0700092, SYTL4-related) PMID:42531028
- TAF1: green, (unknown)
- TAOK2: amber, (monoallelic; Autism) PMID:29467497
- TBCB: amber, (biallelic; Neurodevelopmental disorder with behavioral abnormalities and childhood onset spastic paraplegia, MIM# 621382)
- TBR1: green, (monoallelic; Intellectual developmental disorder with autism and speech delay, MIM# 606053) PMID:25232744 PMID:30250039
- TCF4: green, (unknown)
- TMLHE: red, (x-linked; {Autism, susceptibility to, X-linked 6}, MIM#300872) PMID:21865298
- TMPRSS9: red, (biallelic; Neurodevelopmental disorder, MONDO:0700092, TMPRSS9-related) PMID:31943016
- TNRC6B: green, (monoallelic; Global developmental delay with speech and behavioural abnormalities, MIM# 619243) PMID:32152250 PMID:28135719
- TRANK1: red, (both monoallelic and biallelic; Autism, MONDO:0005260) PMID:38649688 PMID:30504930
- TRIP12: green, (monoallelic; Mental retardation autosomal dominant 49, Clark-Baraitser Syndrome, MIM#617752)
- TSC1: green, (unknown)
- TSC2 (TSC complex subunit 2): green, (unknown)
- UBA7: amber, (biallelic; Neurodevelopmental disorder, MONDO:0700092) PMID:42023152 PMID:33710394
- UBE3A (ubiquitin protein ligase E3A): green, (unknown)
- UBR5: green, (monoallelic; Neurodevelopmental disorder with speech delay and behavioral abnormalities, MIM# 621372) PMID:39721588
- UGGT1: green, (biallelic; Congenital disorder of glycosylation, type IICC, MIM# 621381)
- UNC13A: red, (both monoallelic and biallelic; Congenital myasthenia; dyskinesia) PMID:27648472 PMID:28192369
- UNC13C: amber, (biallelic; Neurodevelopmental disorder, MONDO:0700092) PMID:41399760
- UPF3B: green, (unknown)
- USP15: red, (monoallelic; Neurodevelopmental disorder, MONDO:0700092, USP15-related) PMID:42526765 PMID:28344757
- USP34: green, (monoallelic; Neurodevelopmental disorder, MONDO:0700092-USP34 related) PMID:42315110 PMID:39117575
- USP7: green, (monoallelic; Hao-Fountain syndrome, MIM# 616863; MONDO:0014805) PMID:26365382 PMID:30679821
- VPS13B: green, (unknown)
- WAC: green, (unknown)
- WDFY3 (WD repeat and FYVE domain containing 3): green, (monoallelic; Microcephaly 18, primary, autosomal dominant, MIM#617520) PMID:31327001 PMID:27008544
- WWP1: red, (monoallelic; Neurodevelopmental disorder, MONDO:0700092, WWP1-related) PMID:41786693 PMID:32699206
- ZBTB20 (zinc finger and BTB domain containing 20): green, (unknown)
- ZNF536: green, (monoallelic; Neurodevelopmental disorder, MONDO:0700092, ZNF536-related) PMID:42697193
- ZSWIM6: green, (monoallelic; NEURODEVELOPMENTAL DISORDER WITH MOVEMENT ABNORMALITIES, ABNORMAL GAIT, AND AUTISTIC FEATURES; NEDMAGA) PMID:29198722

Parent terms: is a Neurology and neurodevelopmental disorders
